Gene set: NAD de novo biosynthesis
Species: Homo sapiens
Database: Harmonizome dataset HumanCyc Pathways
Link: http://humancyc.org/HUMAN/NEW-IMAGE?type=PATHWAY&object=NADSYN-PWY
Set type: pathway
Association: protein-pathway associations from curated pathways
Measurement: association by literature curation

Genes (12):
KMO, IDO1, TDO2, IDO2, QPRT, NMNAT1, NADSYN1, AFMID, NMNAT3, NMNAT2, HAAO, KYNU
